Factor: MCM7 (minichromosome maintenance complex component 7) (part 4 of 5)
Species: Homo sapiens
Database: GTRD 20.06
Method: at least one ChIP-seq meta-cluster of the factor in the promoter, -1000 to +100 bp from the transcription start site

Bound genes, continued:
LINC01656, LINC01671, LINC01697, LINC01699, LINC01716, LINC01732, LINC01744, LINC01745, LINC01750, LINC01756, LINC01762, LINC01778, LINC01779, LINC01797, LINC01805, LINC01806, LINC01837, LINC01871, LINC01872, LINC01875, LINC01923, LINC01954, LINC01962, LINC01968, LINC01982,
LINC01990, LINC02008, LINC02015, LINC02028, LINC02033, LINC02056, LINC02064, LINC02071, LINC02072, LINC02076, LINC02104, LINC02107, LINC02112, LINC02123, LINC02133, LINC02138, LINC02148, LINC02153, LINC02160, LINC02167, LINC02168, LINC02169, LINC02172, LINC02213, LINC02217,
LINC02218, LINC02219, LINC02223, LINC02236, LINC02241, LINC02247, LINC02251, LINC02275, LINC02279, LINC02304, LINC02314, LINC02369, LINC02439, LINC02458, LINC02470, LINC02492, LINC02523, LINC02532, LINC02539, LINC02540, LINC02541, LINC02546, LINC02572, LINC02587, LINC02615,
LINC02620, LINC02626, LINC02691, LINC02693, LINC02710, LINC02720, LINC02723, LINC02731, LINC02749, LINC02755, LINC02762, LINC02763, LINC02774, LINC02777, LINC02800, LINC02804, LINC02846, LINC02848, LINC02850, LINC02891, LINC02899, LINC02900, LINC02901, LINC02907, LINC02930,
LINC02931, LINC02954, LINC02961, LINC02980, LINC02985, LINC03002, LINC03020, LINC03022, LINC03036, LINC03052, LINC03078, LINC03107, LINC03122, LINC03129, LINC03140, LINC03143, LINC03152, LINC03227, LINGO1, LINS1, LIPA, LIPC, LIPC-AS1, LIPE, LIPT2,
LITAF, LKAAEAR1, LLGL2, LMAN1L, LMAN2, LMAN2L, LMBR1, LMBR1L, LMBRD2, LMF1, LMNA, LMNB2, LMNTD1, LMO3, LMO4, LMOD3, LMTK1, LMTK2, LMTK3, LNC-LBCS, LNCARSR, LNCATV, LNCTAM34A, LNPEP, LOC100128362,
LOC100128906, LOC100129434, LOC100130748, LOC100131041, LOC100132172, LOC100132659, LOC100287014, LOC100287355, LOC100287539, LOC100287792, LOC100288001, LOC100288123, LOC100288416, LOC100289091, LOC100418888, LOC100419512, LOC100419615, LOC100419654, LOC100419700, LOC100419830, LOC100420116, LOC100420127, LOC100420423, LOC100420569, LOC100420800,
LOC100420839, LOC100420845, LOC100420990, LOC100421028, LOC100421527, LOC100421622, LOC100421842, LOC100422263, LOC100422528, LOC100422638, LOC100505942, LOC100506235, LOC100506405, LOC100507384, LOC100533631, LOC100533667, LOC100533727, LOC100533848, LOC100996437, LOC101060119, LOC101926964, LOC101927018, LOC101927040, LOC101927131, LOC101927188,
LOC101927344, LOC101927511, LOC101927572, LOC101927609, LOC101927687, LOC101927692, LOC101927702, LOC101927793, LOC101928053, LOC101928093, LOC101928335, LOC101928401, LOC101928417, LOC101928499, LOC101928557, LOC101928596, LOC101928782, LOC101929227, LOC101929297, LOC101929305, LOC101929538, LOC101929566, LOC102546299, LOC102723324, LOC102723536,
LOC102723566, LOC102723971, LOC102724877, LOC105369147, LOC105369167, LOC105369308, LOC105369329, LOC105369595, LOC105369995, LOC105370489, LOC105370791, LOC105370993, LOC105371062, LOC105371079, LOC105371129, LOC105371559, LOC105371574, LOC105371734, LOC105371735, LOC105371773, LOC105372068, LOC105372266, LOC105372295, LOC105372348, LOC105372430,
LOC105372441, LOC105372480, LOC105372710, LOC105372725, LOC105372738, LOC105372971, LOC105373100, LOC105374971, LOC105375297, LOC105375342, LOC105375344, LOC105375844, LOC105375875, LOC105375977, LOC105376654, LOC105376805, LOC105377203, LOC105377253, LOC105377603, LOC105377672, LOC105378242, LOC105379109, LOC105379178, LOC105379327, LOC105379342,
LOC107984807, LOC107984851, LOC107984918, LOC107984948, LOC107985049, LOC107985101, LOC107985579, LOC107986453, LOC107987142, LOC107987282, LOC107987327, LOC110467521, LOC110467523, LOC112268032, LOC112268198, LOC112268431, LOC115308161, LOC122455340, LOC122526780, LOC124900193, LOC124900197, LOC124900202, LOC124900221, LOC124900239, LOC124900246,
LOC124900275, LOC124900277, LOC124900285, LOC124900299, LOC124900393, LOC124900396, LOC124900399, LOC124900428, LOC124900433, LOC124900463, LOC124900472, LOC124900524, LOC124900530, LOC124900535, LOC124900637, LOC124901165, LOC124901168, LOC124901527, LOC124902108, LOC124902280, LOC124902453, LOC124902542, LOC124902815, LOC124902826, LOC124902827,
LOC124902964, LOC124903233, LOC124903372, LOC124903387, LOC124903523, LOC124903916, LOC124904152, LOC124904434, LOC124904522, LOC124904546, LOC124904668, LOC124904695, LOC124904701, LOC124904795, LOC124904882, LOC124904890, LOC124904917, LOC124904963, LOC124904974, LOC124905170, LOC124905173, LOC124906002, LOC124906189, LOC124906195, LOC124906382,
LOC124906685, LOC124906712, LOC124906892, LOC124909376, LOC124909425, LOC283038, LOC284788, LOC284798, LOC375196, LOC391741, LOC391768, LOC400622, LOC400748, LOC613206, LOC644909, LOC729732, LOC730098, LOH12CR2, LOX, LOXHD1, LOXL1, LOXL1-AS1, LOXL2, LOXL2-AS1, LOXL3,
LOXL4, LPAR1, LPAR2, LPAR5, LPCAT1, LPCAT3, LPGAT1, LPGAT1-AS1, LPL, LPP, LPP-AS2, LPXN, LRAT, LRATD2, LRCH3, LRCH4, LRCOL1, LRFN2, LRFN5, LRGUK, LRIG2, LRIG2-DT, LRIG3, LRIG3-DT, LRMDA,
LRP1, LRP3, LRP4-AS1, LRP5, LRP8, LRRC1, LRRC14, LRRC23, LRRC26, LRRC27, LRRC28, LRRC31, LRRC32, LRRC32-AS1, LRRC36, LRRC37A11P, LRRC37A3, LRRC37A5P, LRRC37B, LRRC41, LRRC42, LRRC43, LRRC46, LRRC4B, LRRC51,
LRRC53, LRRC55, LRRC56, LRRC61, LRRC63, LRRC7, LRRC71, LRRC77P, LRRC78P, LRRC8A, LRRC8C, LRRC8D, LRRC8E, LRRCC1, LRRFIP2, LRRIQ1, LRRIQ3, LRRK1, LRRK2, LRRN4, LRRTM2, LRRTM4, LRSAM1, LRWD1, LSAMP,
LSG1, LSM12, LSM5, LSM6, LSMEM2, LSP1, LSR, LTA4H, LTAP1, LTB4R, LTB4R2, LTBP1, LTBP2, LTBP3, LTBP4, LTC4S, LTK, LTO1, LTV1, LUARIS, LUC7L, LUC7L3, LUZP2, LVRN, LY6E,
LY6G5C, LY6G6D, LY9, LYG1, LYG2, LYNX1, LYPD3, LYPD5, LYPD8, LYPLA2, LYRM1, LYRM2, LYRM4-AS1, LYRM9, LYSMD1, LYST, LYZL4, LYZL6, LZIC, LZTR1, LZTS2, MACF1, MACIR, MACROD1, MACROD2,
MACROH2A1, MACROH2A2, MAD1L1, MAD2L2, MADD, MAEA, MAEL, MAF, MAFA-AS1, MAFB, MAFF, MAFG-AS1, MAFTRR, MAGEB4, MAGEB6B, MAGEC3, MAGED1, MAGED2, MAGEF1, MAGEH1, MAGI1, MAGI2, MAGI2-AS3, MAGI3, MAGOHB,
MAIP1, MAK16, MALAT1, MAMDC2, MAMDC4, MAML1, MAMSTR, MAN1A1, MAN1A2, MAN1B1, MAN1C1, MAN2A2, MAN2C1, MANBAL, MANEA-DT, MANEAL, MANSC4, MAOA, MAP1A, MAP1LC3A, MAP1LC3B, MAP1LC3B2, MAP2, MAP2K1, MAP3K1,
MAP3K10, MAP3K11, MAP3K12, MAP3K19, MAP3K20, MAP3K20-AS1, MAP3K3, MAP3K4, MAP3K5, MAP3K6, MAP3K7CL, MAP3K9, MAP3K9-DT, MAP4K1, MAP4K1-AS1, MAP4K2, MAP4K3, MAP7D1, MAPDA, MAPK1, MAPK10, MAPK12, MAPK13, MAPK14, MAPK15,
MAPK1IP1L, MAPK3, MAPK6, MAPK8IP1, MAPK8IP2, MAPK8IP3, MAPKAP1, MAPKAPK3, MAPRE2, MAPRE3, MAPT, MARCHF10, MARCHF10-AS1, MARCHF10-DT, MARCHF3, MARCHF4, MARCHF5, MARCHF6, MARCHF6-DT, MARCHF7, MARCHF8, MARCHF9, MARCKS, MARF1, MARK2,
MARK2P10, MARK3, MARK4, MARS1, MARVELD2, MARVELD3, MASCRNA, MASP1, MAST1, MAST4, MAT1A, MATCAP1, MATCAP2, MATK, MATR3, MAU2, MAZ, MB, MBD1, MBD5, MBD6, MBL1P, MBL3P, MBLAC2, MBNL1,
MBNL2, MBOAT4, MBOAT7, MBP, MBTD1, MBTPS1, MC1R, MCAM, MCCC1, MCCC2, MCEMP1, MCF2L, MCF2L2, MCFD2, MCL1, MCM10, MCM2, MCM3AP, MCM7, MCM9, MCMBP, MCOLN2, MCOLN3, MCPH1, MCPH1-DT,
MCRIP1, MCRIP2, MCRS1, MCTP1, MDC1, MDC1-AS1, MDFI, MDGA1, MDGA2, MDM4, ME1, MEA1, MECP2, MECR, MED10, MED11, MED12, MED12L, MED13, MED13L, MED14, MED17, MED18, MED19, MED21,
MED22, MED24, MED29, MED31, MED8, MED9, MEF2A, MEF2C, MEFV, MEG3, MEGF10, MEGF11, MEI1, MEIOB, MEIS1, MEIS3, MELTF, MEMO1, MEPCE, MESD, MESP2, MET, METAP1D, Metazoa_SRP, METTL13,
METTL15, METTL16, METTL18, METTL22, METTL24, METTL25B, METTL3, METTL8, METTL9, MEX3A, MEX3C, MEX3D, MFAP2, MFAP3, MFAP5, MFGE8, MFHAS1, MFN1, MFNG, MFSD11, MFSD2A, MFSD8, MGA, MGAT1, MGAT2,
MGAT3, MGAT4C, MGAT5, MGAT5B, MGC12916, MGRN1, MGST2, MGST3, MIA3, MIAT, MIB1, MIB2, MICAL2, MICAL3, MICALL1, MICALL2, MICB, MICOS10, MICOS10-DT, MICOS13, MID2, MIDEAS, MIDN, MIEF1, MIER1,
MIF, MIGA2, MIIP, MINCR, MINK1, MIOS, MIP, MIR1185-1, MIR1185-2, MIR1193, MIR1203, MIR1205, MIR1226, MIR1227, MIR1228, MIR124-1HG, MIR124-2HG, MIR1249, MIR1253, MIR1258, MIR125A, MIR1260B, MIR128-2, MIR1282, MIR1284,
MIR1285-2, MIR1299, MIR1301, MIR1302-3, MIR137HG, MIR138-2, MIR142HG, MIR146B, MIR1470, MIR149, MIR151A, MIR152, MIR153-1, MIR153-2, MIR1538, MIR181A2HG, MIR182, MIR190B, MIR193B, MIR194-2HG, MIR196A1, MIR196A2, MIR199B, MIR203A, MIR203B,
MIR204, MIR208A, MIR218-2, MIR219A2HG, MIR219B, MIR2276, MIR22HG, MIR25, MIR26A1, MIR26B, MIR297, MIR3116-2, MIR3124, MIR3125, MIR3150A, MIR3154, MIR3202-2, MIR320B1, MIR324, MIR326, MIR328, MIR3616, MIR3646, MIR3659, MIR3664,
MIR3665, MIR3681HG, MIR3689B, MIR3689D2, MIR3689E, MIR3689F, MIR369, MIR375, MIR378B, MIR378D2HG, MIR378F, MIR378H, MIR379, MIR3912, MIR3922, MIR3928, MIR3939, MIR409, MIR410, MIR412, MIR422A, MIR4254, MIR4259, MIR4266, MIR4274,
MIR4279, MIR4286, MIR4289, MIR4290, MIR4292, MIR4300HG, MIR4302, MIR4304, MIR4309, MIR4314, MIR4323, MIR4324, MIR4325, MIR433, MIR4418, MIR4438, MIR4456, MIR4457, MIR4458HG, MIR4466, MIR4475, MIR4477B, MIR4482, MIR4486, MIR449C,
MIR4519, MIR4525, MIR4526, MIR4530, MIR4536-1, MIR4540, MIR455, MIR4632, MIR4635, MIR4648, MIR4654, MIR4655, MIR4659B, MIR4664, MIR4665, MIR4667, MIR4673, MIR4674, MIR4681, MIR4692, MIR4695, MIR4696, MIR4697HG, MIR4698, MIR4701,
MIR4711, MIR4728, MIR4754, MIR4760, MIR4778, MIR4796, MIR483, MIR486-1, MIR486-2, MIR499B, MIR5003, MIR5087, MIR5088, MIR5089, MIR511, MIR516A1, MIR5188, MIR520E, MIR520G, MIR548AI, MIR548AW, MIR548E, MIR548I2, MIR548S, MIR5579,
MIR5583-2, MIR5588, MIR5684, MIR5706, MIR574, MIR595, MIR596, MIR6068, MIR6071, MIR6072, MIR609, MIR6126, MIR6127, MIR6128, MIR6129, MIR615, MIR616, MIR619, MIR649, MIR6507, MIR6720, MIR6722, MIR6735, MIR6737, MIR6746,
MIR6752, MIR6762, MIR6770-1, MIR6782, MIR6788, MIR6790, MIR6792, MIR6798, MIR6801, MIR6802, MIR6804, MIR6813, MIR6816, MIR6821, MIR6823, MIR6826, MIR6830, MIR6833, MIR6846, MIR6853, MIR6855, MIR6863, MIR6871, MIR6877, MIR6893,
MIR6895, MIR7-3, MIR7-3HG, MIR7111, MIR762HG, MIR770, MIR7853, MIR7973-1, MIR7973-2, MIR8053, MIR8061, MIR8064, MIR8078, MIR8079, MIR885, MIR9-1, MIR9-1HG, MIR9-3HG, MIR942, MIR9500, MIR99AHG, MIR99B, MIRLET7A2, MIRLET7E, MIRLET7I,
MIS12, MISFA, MISP, MITD1, MKI67, MKLN1, MKLN1-AS, MKNK1, MKRN3, MLF1-DT, MLF2, MLIP-IT1, MLLT3, MLLT6, MLPH, MLST8, MLX, MLXIP, MLXIPL, MME, MMEL1, MMEL1-AS1, MMP14, MMP16, MMP17,
MMP21, MMP26, MMS19, MN1, MND1, MNT, MNX1-AS2, MOB1A, MOB2, MOB3A, MOB3C, MOB4, MOBP, MOCOS, MOCS2, MOCS2-DT, MOGAT2, MOGS, MOK, MON1A, MON1B, MORC2, MORC2-AS1, MORN1, MORN5,
MOSMO, MOSPD3, MOV10L1, MOXD2P, MPC1, MPC2, MPHOSPH9, MPL, MPO, MPP3, MPPED1, MPRIP, MPV17, MPZ, MRE11, MRFAP1L2, MRM2, MRM3, MRNIP-DT, MRO, MROH1, MROH2A, MROH2B, MROH5, MROH7,
MRPL10, MRPL11, MRPL13, MRPL18, MRPL19, MRPL2, MRPL24, MRPL28, MRPL2P1, MRPL30, MRPL32, MRPL33, MRPL34, MRPL36, MRPL37, MRPL38, MRPL43, MRPL48, MRPL50, MRPL51, MRPL52, MRPL53, MRPL54, MRPL58, MRPL9,
MRPS14, MRPS15, MRPS16, MRPS18B, MRPS21P7, MRPS22, MRPS23, MRPS24, MRPS25, MRPS27, MRPS28, MRPS30, MRPS30-DT, MRPS31, MRPS5, MRPS6, MRPS7, MRRF, MRTFA, MRTFB, MRTO4, MS4A15, MS4A18, MS4A7, MSANTD1,
MSANTD2, MSANTD2-AS1, MSANTD3, MSANTD4, MSGN1, MSH5, MSI1, MSI2, MSL1, MSL2, MSL3, MSL3P1, MSLN, MSLNL, MSRA, MST1L, MST1R, MSTN, MSTO1, MT-ATP6, MT-ATP8, MT-CO1, MT-CO2, MT-CO3, MT-CYB,
MT-ND3, MT-ND6, MT-RNR1, MT-RNR2, MT-TA, MT-TC, MT-TD, MT-TE, MT-TF, MT-TG, MT-TK, MT-TN, MT-TP, MT-TQ, MT-TS1, MT-TT, MT-TV, MT-TW, MT-TY, MT1E, MT1F, MT1H, MTAP, MTARC2, MTATP6P30,
MTBP, MTCH1, MTCH2, MTCH2P1, MTCL1, MTCL2, MTCO1P12, MTCO2P2, MTCO3P12, MTCO3P22, MTCO3P43, MTCO3P46, MTCYBP10, MTCYBP18, MTCYBP22, MTCYBP28, MTCYBP35, MTCYBP37, MTCYBP7, MTCYBP8, MTCYBP9, MTF1, MTF2, MTFP1, MTFR1L,
MTG2, MTHFD1, MTHFD1L, MTHFD2L, MTHFD2P3, MTHFS, MTHFSD, MTMR11, MTMR2, MTMR4, MTMR9, MTNAP1, MTND1P36, MTND1P37, MTND2P27, MTND2P4, MTND2P7, MTND3P19, MTND3P6, MTND3P8, MTND4LP21, MTND4LP26, MTND4LP3, MTND4P10, MTND6P4,
MTO1, MTPN, MTR, MTREX, MTRF1, MTRF1L, MTRR, MTSS1, MTSS2, MTUS2, MTX1, MTX2, MTX3, MUC1, MUC12, MUC13, MUC15, MUC16, MUC17, MUC3A, MUC4, MUC5B-AS1, MUC6, MUCL1, MUCL3,
MUS81, MVD, MVK, MVP, MXD1, MXD3, MXD4, MXI1, MXRA8, MYBBP1A, MYBL1, MYBPC1, MYBPC2, MYCBPAP, MYCL, MYCNOS, MYEF2, MYG1, MYH10, MYH11, MYH14, MYH3, MYH6, MYH7, MYH7B,
MYH9, MYL11, MYL12-AS1, MYL12B, MYL2, MYL3, MYL5, MYL6, MYL6B, MYL6B-AS1, MYLK, MYLK2, MYLK3, MYMX, MYNN, MYO10, MYO15B, MYO18A, MYO19, MYO1A, MYO1B, MYO1C, MYO1D, MYO1F, MYO1G,
MYO5B, MYO7A, MYO7B, MYO9A, MYO9B, MYOF, MYOM2, MYOM3, MYORG, MYOZ3, MYPN, MYRF, MZF1, MZT1, MZT2A, N4BP1, N4BP3, NAA10, NAA15, NAA30, NAA38, NAA40, NAA50, NAA60, NAA80,
NAAA, NAALADL1, NAB1, NAB2, NABP1, NABP2, NACA, NACA2, NACAP6, NACC2, NADK, NADK2, NADK2-AS1, NADSYN1, NAE1, NAGA, NAGK, NAIF1, NAIP, NALCN, NANOS3, NAP1L1, NAP1L3, NAP1L4, NAP1L5,
NAPA, NAPEPLD, NAPRT, NAPSB, NARS2, NAT1, NAT10, NAT14, NAT9, NATD1, NAV1, NAV2, NAXD, NAXE, NBEA, NBEAL2, NBN, NBPF1, NBPF3, NBR2, NCALD, NCAM1, NCAPD2, NCAPG, NCAPG2,
NCBP2, NCBP2AS2, NCDN, NCK1, NCK1-DT, NCK2, NCKAP1, NCKAP1L, NCKAP5-AS2, NCKAP5L, NCKIPSD, NCMAP, NCOA1, NCOA4, NCOA6, NCOA7, NCOR2, NCR2, NCS1, NCSTN, NDC1, NDE1, NDEL1, NDFIP1, NDFIP2,
NDOR1, NDRG1, NDRG2, NDRG3, NDRG4, NDST1, NDST2, NDST3, NDUFA1, NDUFA12, NDUFA13, NDUFA5, NDUFA6-DT, NDUFA7, NDUFAB1, NDUFAF1, NDUFAF6, NDUFB11, NDUFB2, NDUFB3, NDUFC1, NDUFC2, NDUFS2, NDUFS3, NDUFS4,
NDUFS8, NDUFV1, NDUFV1-DT, NDUFV3, NEAT1, NEB, NEBL, NECAB2, NECAB3, NECTIN1, NECTIN1-AS1, NECTIN2, NECTIN3, NECTIN4, NEDD1, NEDD4, NEDD4L, NEDD9, NEFM, NEGR1, NEK11, NEK6, NEK9, NELFA, NELFB,
NELFE, NELL1, NEMP1, NEMP2, NENFP3, NETO1, NETO2, NEURL1, NEURL2, NEURL3, NEURL4, NEUROD1, NEUROD2, NEXN, NF1, NFAM1, NFASC, NFAT5, NFATC1, NFATC3, NFATC4, NFE2, NFE2L1, NFE2L1-DT, NFE2L2,
NFE4, NFIA-AS2, NFIB, NFIL3, NFIX, NFKB1, NFKB2, NFKBIB, NFKBIL1, NFRKB, NFS1, NFYB, NFYC, NGDN, NGEF, NGFR, NGFR-AS1, NGRN, NHERF1, NHERF2, NHLRC3, NHS, NIBAN1, NIBAN2, NIBAN3,
NIFK, NIFKP9, NIM1K, NIN, NINJ1, NINJ2-AS1, NIPAL2, NIPBL, NIPSNAP1, NIPSNAP2, NIPSNAP3A, NISCH, NIT1, NKAIN1, NKAIN2, NKAIN3, NKAIN4, NKAPD1, NKAPP1, NKD2, NKG7, NKIRAS1, NKPD1, NKTR, NKX2-1,
NKX2-2, NKX2-3, NKX6-2, NLE1, NLGN2, NLGN3, NLN, NLRC3, NLRC5, NLRP1, NLRP10, NLRP2, NLRP4, NLRX1, NMD3, NME4, NMNAT1, NMNAT2, NMRAL1, NMT1, NMU, NMUR1, NNMT, NNT, NOBOX,
NOC2L, NOC4L, NOD1, NODAL, NOL10, NOL11, NOL12, NOL3, NOL4, NOL4L, NOL4L-DT, NOL7, NOL8, NOL9, NOM1, NOP2, NORAD, NOS2, NOS2P3, NOSIP, NOTCH1, NOTCH2, NOTCH2P1, NOTCH3, NOTCH4,
NOTUM, NOVA1, NOVA1-DT, NOX4, NOX5, NOXO1, NPAP1P6, NPAS1, NPAS3, NPAS4, NPB, NPBWR2, NPC1L1, NPDC1, NPHP3, NPHP3-ACAD11, NPHP3-AS1, NPHP4, NPIPB2, NPL, NPLOC4, NPM1, NPM2, NPPC, NPR1,
NPR2, NPR3, NPY1R, NPY6R, NQO2, NQO2-AS1, NR0B2, NR1H2, NR1H3, NR1H4, NR2C1, NR2C2, NR2E1, NR2F1-AS1, NR2F2, NR2F2-AS1, NR2F6, NR3C1, NR4A1, NR4A2, NR4A3, NRAP, NRAV, NRBP1, NRBP2,
NRCAM, NRDC, NRDE2, NREP, NRF1, NRG1-IT3, NRG2, NRL, NRN1, NRP2, NRSN2, NRSN2-AS1, NRXN1, NRXN2, NRXN3, NSA2, NSD1, NSD2, NSD3, NSDHL, NSFL1C, NSG2, NSL1, NSMAF, NSMCE1-DT,
NSRP1, NSUN2, NSUN4, NSUN5, NSUN6, NT5C, NT5C2, NT5C3B, NT5DC1, NT5DC2, NT5DC3, NTF3, NTM, NTMT1, NTN1, NTN4, NTNG2, NTPCR, NTRK1, NTRK3, NTSR1, NUBP1, NUBPL, NUCB2, NUCLEOLIN,
NUDCD3, NUDT1, NUDT14, NUDT18, NUDT21, NUDT22, NUDT8, NUDT9, NUFIP2, NUMA1, NUMBL, NUP107, NUP133, NUP155, NUP188, NUP205, NUP214, NUP37, NUP54, NUP62, NUP88, NUP93, NUP98, NUS1, NUSAP1,
NUTF2, NVL, NXF1, NXF3, NXN, NXNL2, NXPH1, NXPH2, NXPH4, OAZ1, OAZ2, OAZ3, OBI1, OBP2A, OBSCN, OBSL1, OCA2, ODAD1, ODAD2, ODAPH, ODC1, ODF2, ODF2-AS1, ODF2L, ODR4,
OFD1, OGA, OGDHL, OGFOD1, OGFOD2, OGFOD3, OGFRL1, OGG1, OIP5, OLFM1, OLFM2, OLFML1, OLFML3, OLIG2, OLR1, OMP, ONECUT1, ONECUT2, OOSP2, OOSP4B, OPA1, OPHN1, OPLAH, OPN5, OPRK1,
OPRL1, OPRM1, OPRPN, OPTN, OR10AD1, OR13D3P, OR13G1, OR13J1, OR1E3, OR1F1, OR1L4, OR1L6, OR1N2, OR1P1, OR2AT2P, OR2B11, OR2K2, OR2M4, OR2V1, OR2W6P, OR2Z1, OR3A4P, OR4A44P, OR4B2P, OR4C48P,
OR4D2, OR4G3P, OR4G6P, OR4K3, OR51E1, OR51T1, OR55B1P, OR56A1, OR56A4, OR5A2, OR5W1P, OR6J1, OR6V1, OR7E24, ORC1, ORC2, ORC3, ORC5, ORC6, ORMDL2, ORMDL3, OSBP2, OSBPL10, OSBPL10-AS1, OSBPL5,
OSBPL7, OSBPL8, OSCP1, OSER1, OSER1-DT, OSGEPL1, OSGIN1, OSMR, OSR2, OST4, OSTM1, OTOA, OTOF, OTOG, OTOL1, OTOP1, OTOS, OTP, OTUD1, OTUD5, OTUD7B, OTULIN, OTULIN-DT, OTX1, OVCH2,
OVOL1-AS1, OXCT1, OXLD1, OXR1, P2RX4, P2RY11, P2RY6, P3H1, P3H3, P4HA2, P4HB, P4HTM, PA2G4, PABIR1, PABIR3, PABPC1L, PABPC4, PABPN1, PABPN1L, PACS1, PACS2, PACSIN2, PACSIN3, PADI2, PADI4,
PAEP, PAFAH1B1, PAFAH1B2P2, PAG1, PAGR1, PAICSP7, PAIP1, PAIP2, PAK1, PAK4, PAK5, PALM, PALM3, PALMD, PALS1, PAM, PAN2, PANK1-AS1, PANK2, PANK3, PANK4, PANX1, PAPOLA, PAPPA2, PAQR3,
PAQR9, PAQR9-AS1, PARD6A, PARK7, PARL, PARLP2, PARP1, PARP10, PARP14, PARP6, PARP8, PARPBP, PARVA, PARVB, PARVG, PASK, PATE1, PATE4, PATJ, PATL1-DT, PATL2, PAX2, PAX3, PAX6, PAX7,
PAX8-AS1, PAXBP1-AS1, PAXBP1P1, PAXIP1, PBX1, PBX2, PBX3, PC, PCA3, PCAT7, PCBD2, PCBP1-AS1, PCBP2, PCBP3, PCBP4, PCDH1, PCDH10, PCDH10-DT, PCDH12, PCDH15, PCDH18, PCDH7, PCDH8, PCDH9, PCDHAC2,
PCDHB2, PCDHB3, PCDHB8, PCDHGA11, PCDHGB3, PCDHGC3, PCGF2, PCGF6, PCID2, PCIF1, PCK2, PCLO, PCMTD2, PCNP, PCNX2, PCNX3, PCOLCE, PCOLCE2, PCSK1, PCSK6, PCTP, PCYOX1L, PCYT1A, PCYT2, PDAP1,
PDCD10, PDCD11, PDCD6, PDCD6IP, PDCL2P2, PDCL3, PDCL3P6, PDE11A, PDE1B, PDE1C, PDE2A, PDE2A-AS1, PDE3A, PDE3B, PDE4A, PDE4D, PDE5A, PDE6C, PDE6D, PDE6G, PDE7B, PDE7B-AS1, PDE8A, PDF, PDGFB,
PDGFC, PDGFRL, PDHB, PDHX, PDIA2, PDIA3, PDIA6, PDK1, PDK2, PDLIM1, PDLIM2, PDLIM4, PDLIM7, PDP1, PDP2, PDPK1, PDPR, PDXDC1, PDXK, PDYN, PDYN-AS1, PDZD2, PDZD8, PDZK1, PDZK1IP1,
PDZRN3, PEA15, PEA15-AS1, PEAK1, PEAK3, PEAR1, PEBP4, PECAM1, PEG10, PEG3, PELATON, PELI2, PELI3, PELO-AS1, PELP1, PEMT, PEPD, PER1, PET100, PEX1, PEX10, PEX11B, PEX11G, PEX14, PEX16,
PEX19, PEX26, PEX3, PEX5, PFAS, PFDN1, PFDN1P2, PFDN2, PFDN4, PFDN6, PFKFB3, PFKFB4, PFKL, PFKM, PFN1, PFN2, PFN4, PGA5, PGAM2, PGAM5, PGAP2, PGBD1, PGBD2, PGBD4, PGBD5,
PGF, PGGHG, PGGT1B, PGLYRP2, PGLYRP4, PGM1, PGM5P3-AS1, PGRMC2, PGS1, PHACTR1, PHACTR2, PHAF1, PHAX, PHB1, PHC2, PHC3, PHETA2, PHF1, PHF12, PHF14, PHF19, PHF20, PHF20L1, PHF21A, PHF23,
PHF3, PHF5A, PHF7, PHGR1, PHIP, PHKA2, PHKB, PHKG2, PHLDA1, PHLDB1, PHLDB2, PHLPP2, PHOSPHO2, PHOX2A, PHOX2B, PHRF1, PHTF1, PHYHD1, PHYHIP, PI4K2B, PI4KA, PIANP, PIAS1, PIAS2, PIBF1,
PICALM, PID1, PIERCE2, PIEZO1, PIGA, PIGC, PIGG, PIGK, PIGO, PIGO-AS1, PIGR, PIGS, PIGT, PIGU, PIGW, PIH1D1, PIH1D2, PIK3AP1, PIK3C2A, PIK3C3, PIK3CD-AS1, PIK3IP1, PIK3R1, PIK3R2, PIK3R3,
PIK3R5, PIKFYVE, PILRB, PIM3, PIMREG, PIN1, PIN1-DT, PINK1, PIP4K2A, PIP4K2C, PIP4P2, PIP5K1A, PIP5K1C, PIP5KL1, PIPOX, PISD, PITHD1, PITPNC1, PITPNM1, PITPNM2, PITRM1, PITX2, PIWIL2, PIWIL3, PIWIL4,
PJA1, PJA2, PJVK, PKD1, PKD1P6-NPIPP1, PKD2, PKD2L1, PKDCC, PKIB, PKM, PKN1, PKN2, PKN3, PKNOX2-AS1, PKNOX2-DT, PKP1, PKP3, PKP4, PLA2G15, PLA2G2A, PLA2G3, PLA2G4C, PLA2G4F, PLA2G6, PLAAT3,
PLAAT4, PLAC8, PLAC9P1, PLAG1, PLAGL2, PLAUR, PLB1, PLBD2, PLCB2, PLCB3, PLCD1, PLCD3, PLCD4, PLCG1, PLCG1-AS1, PLCH1, PLCH2, PLCL1, PLCL2, PLCXD3, PLD1, PLD2, PLD3, PLD4, PLEC,
PLEKHA1, PLEKHA3, PLEKHA4, PLEKHA5, PLEKHA6, PLEKHA7, PLEKHA8, PLEKHA8P1, PLEKHB1, PLEKHG3, PLEKHG4B, PLEKHG5, PLEKHG6, PLEKHH1, PLEKHH2, PLEKHH3, PLEKHJ1, PLEKHM2, PLEKHN1, PLEKHO1, PLEKHO2, PLGRKT, PLIN3, PLK1, PLK2,
PLK3, PLK4, PLK5, PLOD1, PLOD3, PLP1, PLPP1, PLPP2, PLPP3, PLPP5, PLPP6, PLPPR1, PLPPR2, PLPPR5, PLS1, PLSCR1, PLSCR2, PLSCR3, PLTP, PLXDC1, PLXNA1, PLXNA3, PLXNA4, PLXNB1, PLXNB2,
PLXNB3, PLXNC1, PLXND1, PMEL, PMEPA1, PMPCA, PMS2, PNKD, PNMA2, PNMA5, PNN, PNO1, PNP, PNPLA1, PNPLA3, PNPLA6, PNPLA8, PNPO, PNRC1, PNRC2, POC5, PODN, PODNL1, PODXL, POFUT1,
POFUT2, POGLUT3, POGZ, POLA2, POLB, POLD1, POLD2, POLD3, POLD4, POLE, POLE2, POLE4, POLG, POLG-DT, POLG2, POLH, POLK, POLL, POLM, POLN, POLR1A, POLR1C, POLR1HASP, POLR2B, POLR2F,
POLR2G, POLR2H, POLR2LP1, POLR2M, POLR3A, POLR3B, POLR3C, POLR3E, POLR3H, POLR3K, POM121L12, POMGNT1, POMT1, POMT2, PON2, POP4, POP5, POR, POU2F1, POU2F2, POU2F3-AS1, POU5F1, POU6F1, POU6F2, PP2D1,
PPA1, PPAN, PPAN-P2RY11, PPARG, PPARGC1B, PPAT, PPCDC, PPCS, PPDPF, PPEF1, PPFIA1, PPFIA2, PPFIA3, PPFIA4, PPFIBP1, PPFIBP2, PPHLN1, PPIAP20, PPIAP41, PPIAP75, PPIAP88, PPIB, PPIC, PPIE, PPIG,
PPIL2, PPIL6, PPIP5K2, PPL, PPM1A, PPM1B, PPM1J, PPM1L, PPM1N, PPME1, PPOX, PPP1CC, PPP1R10, PPP1R10P1, PPP1R11, PPP1R12A, PPP1R12A-AS1, PPP1R12B, PPP1R12C, PPP1R13B, PPP1R13B-DT, PPP1R13L, PPP1R16A, PPP1R1A, PPP1R1B,
PPP1R1C, PPP1R27, PPP1R2C, PPP1R37, PPP1R3D, PPP1R3E, PPP1R3F, PPP1R7, PPP1R8, PPP1R9B, PPP2CA, PPP2R2C, PPP2R3B, PPP2R3C, PPP2R5A, PPP2R5B, PPP2R5D, PPP2R5E, PPP3CA, PPP3R1, PPP3R2, PPP4R1, PPP4R3A, PPP4R3B, PPP4R3B-DT,
PPP4R4, PPP5C, PPP5D1P, PPP6R1, PPP6R2, PPRC1, PPT1, PPT2, PPT2-EGFL8, PPWD1, PQBP1, PRAM1, PRAME, PRAMENP, PRANCR, PRAP1, PRB2, PRCC, PRCD, PRCP, PRDM1, PRDM11, PRDM13, PRDM15, PRDM2,
PRDM4, PRDM4-AS1, PRDM6, PRDM6-AS1, PRDM9, PRDX2, PRDX5, PRELID1, PRELID2, PRELID3B, PRELID3BP4, PRELID3BP5, PREPL, PRICKLE1, PRICKLE3, PRICKLE4, PRIMA1, PRKAA1, PRKAB1, PRKAG1, PRKAG2, PRKAR1A, PRKCA, PRKCB, PRKCE,
PRKCG, PRKCH, PRKCSH, PRKCZ, PRKCZ-AS1, PRKD2, PRKG1-AS1, PRKG2, PRKRA, PRLHR, PRLR, PRMT1, PRMT2IP, PRMT7, PROC, PROCR, PRODH2, PROK1, PROKR2, PROM2, PROP1, PRORP, PROS1, PROSER1, PROSER2-AS1,
PROSER3, PROX1, PROX1-AS1, PRPF19, PRPF31, PRPF38A, PRPF38B, PRPF39, PRPF39-DT, PRPF40A, PRPF40B, PRPF8, PRPH, PRPSAP1, PRPSAP2, PRR14, PRR20G, PRR3, PRR35, PRR4, PRR5, PRR5-ARHGAP8, PRR5L, PRRC1, PRRC2A,
PRRC2B, PRRC2C, PRRG2, PRRT1, PRRT2, PRRT3-AS1, PRRX1, PRSS1, PRSS16, PRSS2, PRSS22, PRSS23, PRSS27, PRSS3, PRSS33, PRSS36, PRSS38, PRSS3P1, PRSS55, PRTFDC1, PRUNE2, PRXL2A, PSAT1, PSD, PSD4,
PSEN2, PSENEN, PSG4, PSMA1, PSMA2, PSMA3-AS1, PSMA5, PSMA6, PSMA7, PSMB4, PSMB5, PSMB7, PSMC1P4, PSMC5, PSMC6, PSMD13, PSMD3, PSMD4, PSMD5, PSMD9, PSME1, PSME2, PSME3, PSME4, PSMF1,
PSMG2, PSMG4, PSORS1C1, PSORS1C2, PSRC1, PSTPIP1, PTAFR, PTAR1, PTBP1, PTBP2, PTCH1, PTCHD4, PTCSC2, PTEN, PTGER3, PTGER4, PTGES2, PTGES3, PTGES3L, PTGES3L-AARSD1, PTGFRN, PTGIR, PTGIS, PTGR1, PTGR2,
PTGS1, PTGS2, PTH1R, PTK2, PTK2B, PTK6, PTK7, PTMS, PTOV1, PTPA, PTPN12, PTPN18, PTPN2, PTPN21, PTPN4, PTPN5, PTPN6, PTPRB, PTPRD, PTPRD-DT, PTPRF, PTPRJ, PTPRK, PTPRN, PTPRN2,
PTPRU, PTPRVP, PTPRZ1, PTRH1, PTRH2, PTRHD1, PTTG1, PTTG1IP2, PTX3, PUDPP3, PUF60, PUM1, PUM2, PURA, PVALB, PVT1, PWWP2A, PWWP3A, PXDNL, PXN, PXN-AS1, PYCR2, PYCR3, PYGL, PYGM,
PYGO1, PYGO2, PYM1, PYROXD2, PZP, QARS1, QPCT, QPRT, QRFP, QRFPR, QRICH1, QRICH2, QSER1, QSOX1, QTGAL, QTRT1, QTRT2, R3HCC1, R3HDM2, R3HDML, RAB11A, RAB11B, RAB11B-AS1, RAB11FIP3, RAB11FIP4,
RAB11FIP5, RAB14, RAB15, RAB17, RAB18, RAB1A, RAB1B, RAB21, RAB22A, RAB24, RAB25, RAB26, RAB27A, RAB27B, RAB29, RAB2A, RAB2B, RAB33B, RAB34, RAB35, RAB36, RAB3B, RAB3GAP2, RAB3IL1, RAB40B,
RAB40C, RAB42, RAB4B, RAB5B, RAB5IF, RAB7B, RAB8B, RAB9B, RABEP1, RABEP2, RABEPK, RABGAP1, RABGEF1, RABGGTA, RABGGTB, RABL6, RAC2, RAC3, RACGAP1, RACK1, RAD17, RAD21-AS1, RAD23A, RAD23B, RAD50,
RAD51, RAD51AP1, RAD51B, RAD51C, RAD9A, RADIL, RAE1, RAET1E, RAET1E-AS1, RAET1G, RAET1L, RAF1, RAI1, RAI14, RAI2, RALA, RALB, RALGDS, RALGPS1, RALGPS2, RALY, RAMP2-AS1, RAMP3, RANBP1, RANBP17,
RANBP3, RANBP3-DT, RANBP9, RANGAP1, RAP1B, RAP1GAP2, RAP2B, RAPGEF3, RAPGEF4, RAPGEF6, RAPGEFL1, RAPSN, RARA, RARB, RARG, RARRES1, RARRES2P5, RARS1, RASA1, RASAL2, RASD1, RASGEF1B, RASGEF1C, RASGRF1, RASGRP2,
RASGRP3, RASIP1, RASL10A, RASL10B, RASL11B, RASSF1, RASSF4, RASSF8-AS1, RAVER1, RAX, RBBP6, RBBP7, RBBP8-AS1, RBFADN, RBFOX1, RBFOX3, RBIS, RBISP6, RBKS, RBM10, RBM12, RBM15, RBM17, RBM18, RBM24,
RBM25, RBM26-AS1, RBM3, RBM33, RBM34, RBM38, RBM39, RBM4, RBM41, RBM48, RBM4B, RBM6, RBM7, RBMS2, RBMS3, RBP1, RBP4, RBP5, RBPJ, RBPJL, RBPMS, RBPMS2, RBX1, RC3H1-DT, RCAN2,
RCAN2-DT, RCAN3, RCBTB2, RCC2, RCCD1, RCL1, RCN1, RCN2, RCN3, RCOR1, RCOR2, RCOR3, RCVRN, RD3, RDH12, RDH13, RDH8, RDUR, RDX, REC114, RECQL5, REDIC1, REEP1, REEP2, REEP3,
REEP5, REG3A, REG3G, REL, REL-DT, RELA, REN, REPS1, REPS2, RER1, RERE, RERG, RETREG1, RETREG3, REV1, REV3L, REXO1, REXO2, REXO5, RFC1, RFC2, RFC4, RFESD, RFFL, RFKP6,
RFPL2, RFX1, RFX2, RFX3, RFX4, RFX5, RFX5-AS1, RFXANK, RGL2, RGL3, RGR, RGS10, RGS12, RGS14, RGS16, RGS2, RGS20, RGS22, RGS3, RGS4, RGS6, RGS8, RGSL1, RHBDD2, RHBDF1,
RHBDF2, RHBG, RHEB, RHEBP3, RHEX, RHOBTB3, RHOC, RHOF, RHOH, RHOQ, RHOU, RHOXF1-AS1, RHPN1, RHPN1-AS1, RIBC1, RIC1, RIC3, RIC8B, RICTOR, RIF1, RIIAD1, RILPL1, RILPL2, RIMBP2, RIMBP3,
RIMKLB, RIMS1, RIN1, RIN2, RIN3, RING1, RIPK1, RIPK3, RIPOR1, RIPOR3, RIPOR3-AS1, RIPPLY1, RIPPLY3, RIT1, RITA1, RLIMP1, RLIMP3, RMC1, RMDN1, RMDN2, RMND1, RMND5B, RMP24, RN7SKP10, RN7SKP11
